Organism: Homo sapiens
Source: Enrichr library Rummagene transcription factors
Set type: gene sets mined from supplementary tables of open-access papers
Resource: https://rummagene.com/

Genes (43):
- ADORA1 (adenosine A1 receptor)
- APH1A (aph-1A gamma-secretase subunit)
- APH1B (aph-1B gamma-secretase subunit)
- ATP1A1 (ATPase Na+/K+ transporting subunit alpha 1)
- AURKA (aurora kinase A)
- BCL2L1 (BCL2 like 1)
- CDK1 (cyclin dependent kinase 1)
- CSF1R (colony stimulating factor 1 receptor)
- EGFR (epidermal growth factor receptor)
- FGF1 (fibroblast growth factor 1)
- FGF2 (fibroblast growth factor 2)
- HDAC1 (histone deacetylase 1)
- HDAC10 (histone deacetylase 10)
- HDAC2 (histone deacetylase 2)
- HDAC3 (histone deacetylase 3)
- HDAC6 (histone deacetylase 6)
- HDAC8 (histone deacetylase 8)
- HPSE (heparanase)
- HSD11B2 (hydroxysteroid 11-beta dehydrogenase 2)
- HSP90AA1 (heat shock protein 90 alpha family class A member 1)
- HSP90AA4P (heat shock protein 90 alpha family class A member 4, pseudogene)
- IL2 (interleukin 2)
- KDR (kinase insert domain receptor)
- LGALS3 (galectin 3)
- LGALS4 (galectin 4)
- LGALS8 (galectin 8)
- NCOR2 (nuclear receptor corepressor 2)
- NCSTN (nicastrin)
- PFKFB3 (6-phosphofructo-2-kinase/fructose-2,6-biphosphatase 3)
- PIK3CD (phosphatidylinositol-4,5-bisphosphate 3-kinase catalytic subunit delta)
- PIK3CG (phosphatidylinositol-4,5-bisphosphate 3-kinase catalytic subunit gamma)
- PIK3R1 (phosphoinositide-3-kinase regulatory subunit 1)
- PSEN1 (presenilin 1)
- PSEN2 (presenilin 2)
- PSENEN (presenilin enhancer, gamma-secretase subunit)
- PTAFR (platelet activating factor receptor)
- REN (renin)
- RORC (RAR related orphan receptor C)
- S1PR1 (sphingosine-1-phosphate receptor 1)
- SYK (spleen associated tyrosine kinase)
- TACR2 (tachykinin receptor 2)
- TYMS (thymidylate synthetase)
- VEGFA (vascular endothelial growth factor A)

Gene set: PMC7917282-table2.xlsx-Putative Targets 43-STAT3 STAT3
Study: PMC7917282
